Organism: Homo sapiens
Source: miEAA, GO Annotations indirect mature

microRNAs (1):
hsa-miR-18a-5p

microRNA set: negative regulation of type I hypersensitivity (GO:0001811)
